Organism: Xenopus tropicalis
Source: Gene Ontology annotations
Aspect: cellular component
Further genes annotated only to more specific terms: 1162
Evidence codes: IEA electronic annotation

Genes annotated directly: located in, IEA (23):
ap3d1 appl2 atp6ap1 atp6ap1.2 atp6ap1l atp6ap2 atp6v0c atp8a1 copg2 dhrs7b dhrs7c rab24 rab30 rab44 rab7a rap2a rap2b rap2c tecpr1 tyrp1 vamp4 vti1a wnt3a

GO term: bounding membrane of organelle
The lipid bilayer that forms the outer-most layer of an organelle.
Identifier: GO:0098588
Parent terms: is a organelle membrane
Child terms with annotated genes: Golgi membrane (423); vacuolar membrane (209); endosome membrane (286); transport vesicle membrane (134); Golgi-associated vesicle membrane (34); coated vesicle membrane (79); endocytic vesicle membrane (33); secretory granule membrane (25); rough endoplasmic reticulum membrane (11); smooth endoplasmic reticulum membrane (2); microbody membrane (40); organelle outer membrane (118); sarcoplasmic reticulum membrane (17); cis-Golgi network membrane (2); endoplasmic reticulum-Golgi intermediate compartment membrane (23); ciliary membrane (35); pigment granule membrane (14); omegasome membrane (1)
